Set: regulation of phospholipase a2 activity
Species: Homo sapiens
Database: Harmonizome dataset GO Biological Process Annotations
Description: Any process that modulates the activity of the enzyme phospholipase A2. (Gene Ontology, GO_0032429)
Link: http://amigo.geneontology.org/amigo/term/GO:0032429
Set type: biological process
Association: gene-biological process associations from curated gene annotations
Measurement: association by literature curation

Genes (9):
NMUR2, ANG, PLA2G1B, AGTR1, PPT1, PLA2R1, EGFR, LRP1, ANXA1
